# PRRX2 (paired related homeobox 2)

Organism: Homo sapiens
Source: TransmiR v3, ChIP-seq

Level 1: binding at a predicted promoter (5):
hsa-mir-3648-2 hsa-mir-5087 hsa-mir-12136 hsa-mir-10396a hsa-mir-7-3

Level 2: binding at a promoter supported by high-throughput data (2):
hsa-mir-1539 hsa-mir-4512
